LIN54 (lin-54 DREAM MuvB core complex component)
Homo sapiens, ChEA3 tissue library, adipose

Content: genes co-expressed with the factor in samples of this tissue

Co-expressed genes (300):
TOGARAM1, TAF2, PHF20L1, NPAT, ZZZ3, USP45, PPIP5K2, MPHOSPH9, TRPM7, AVL9, ZDBF2, ZNF486, VIRMA, ANKIB1, TEX10, CCNT1, BTBD7, ZNF800, CDC27, ZNF148, ZBTB24, SRFBP1, ITCH, LRP6, SBNO1,
STAM2, SOCS4, CAMSAP2, DIS3, ZNF451, KIAA0586, MSH6, FNDC3A, ZNF639, SLC30A4, XIAP, SMAD5, DZIP3, ZC3H12C, BDP1, XRN1, TMEM106B, TYW5, PWWP2A, ZBTB41, MTAP, ICE1, TRIP12, KIF3A, ERCC6L2,
CLOCK, APPL1, RAB3GAP2, XPO4, PRKD3, TPP2, CYP20A1, KDM5A, SLC26A2, PUS7L, MIB1, ZNF623, AFF4, RAPGEF6, SLK, WDR44, UBE3A, DENND2C, MTPAP, GMPS, SENP1, SPAST, NEK1, ZNF292, ZNF644,
TGS1, PPP2R3A, LRRC58, AQR, ZGRF1, PDS5A, BLTP3B, ARHGAP5, RBM12, LARP1B, BRWD3, RIF1, MED13, HAUS6, WASHC4, SETX, TPR, APPBP2, THAP6, TRIP11, BCLAF1, DOCK7, SPICE1, CHM, RELCH,
KLHL28, RLIM, TOPBP1, SDCCAG8, TRMT5, PIBF1, PTAR1, NIN, YES1, PRDM10, CEP290, ARFGEF1, AP4E1, CLPX, JMY, AKAP11, INTS2, DIP2B, CEP135, EXOC8, DDX6, ZC3H14, ZMYM4, TMEM33, ZNF81,
RB1CC1, ZMYM1, QTRT2, QSER1, OTULIN, EIF4E, GSTCD, RBL1, N4BP2, ZNF606, DNAJC10, DNAJC13, SKIC3, ZNF280C, FBXO34, PALS1, SCLT1, ZBTB38, UTP23, NF1, UBE4A, PLEKHA8, SMARCAD1, CAND1, ZNF708,
POLK, ZBTB11, DMXL1, MINDY2, IFT81, BRWD1, REST, ZNF714, FRS2, ATG2B, SCAI, TRAF6, PHF3, CEP350, AP1G1, BRAF, PUS10, ZNF585B, TRIM23, KIDINS220, ZNF790, LTN1, ZNF354C, DPY19L3, GCC2,
BBX, RAB22A, ACAP2, ZNF674, ZNF626, IRAK1BP1, FNDC3B, PLEKHA5, CEP128, ZCCHC7, TTC21B, SPAG9, TRDMT1, KNTC1, USP46, PHACTR2, ZFR, ZNF614, APC, CEP78, FEM1C, MTREX, ZNF555, SRPK2, ZNF136,
SEH1L, LATS1, ZKSCAN5, PRDM5, PRPF40A, USP38, TENT4B, PAPOLG, TMED8, FANCM, ZNF41, CCSER2, ZNF175, NAA25, VCPIP1, ZNF347, PCNX4, MBD5, ELF2, TBC1D32, CLASP2, PPM1D, ARHGAP12, HECTD1, ZNF791,
VPS13A, INIP, ANKRD26, STAG1, MAP3K2, PIK3C2A, FBXO30, HOOK3, RAD18, PDE12, PIAS1, SLFN12, SENP6, TMOD3, TUT7, CPLANE1, ZNF470, DCAF17, UTP20, TOR1AIP2, ATM, FKTN, UBR5, MEIOC, TCP11L1,
TP53BP1, ELK4, PHAX, RSF1, GOLGA4, AEBP2, RIMOC1, ZNF207, HDIP1, TNKS, GALNT4, HCFC2, MLH3, ZNF616, ZNF780B, CHML, G2E3, SMAD4, GNAI3, UBR1, ZNF595, ZFYVE16, TMEM161B, SLC39A10, ZNF184,
TMEM41B, RANBP2, XPR1, AHCTF1, THUMPD1, CCDC186, UGGT2, ANKRD13C, ADAM17, GEN1, FNIP1, EEA1, DNAJC16, ZNF654, TTC3, ATAD5, RGS17, MKLN1, ZNF542P, SPG11, ATL3, PCM1, OSBPL8, ZNF484, RO60
